Organism: Mus musculus
Source: CellMarker 2.0
Tissue: Undefined
Condition: normal

Marker genes (11):
- Cd9 (CD9 antigen): company (PMID )
- Pecam1 (platelet/endothelial cell adhesion molecule 1): company (PMID )
- Cd59a (CD59a antigen): company (PMID )
- Itgb1 (integrin beta 1 (fibronectin receptor beta)): reported as CD29; company (PMID )
- Cd24a (CD24a antigen): company (PMID )
- Kit (Kit proto-oncogene receptor tyrosine kinase): reported as CD117; company (PMID )
- Sox2 (SRY (sex determining region Y)-box 2): company (PMID )
- Epcam (epithelial cell adhesion molecule): reported as CD326; company (PMID )
- Nanog (Nanog homeobox): company (PMID )
- Pou5f1 (POU domain, class 5, transcription factor 1): reported as Oct3/4; company (PMID )
- CD324: company (PMID )

Cell type: Embryonic stem cell, Undefined
Cell Ontology: CL:0002322
